Disease: autosomal recessive limb-girdle muscular dystrophy type 2I
Species: Homo sapiens
Database: Rat Genome Database disease ontology annotations
Description: An autosomal recessive limb-girdle muscular dystrophy that has material basis in homozygous or compound heterozygous mutation in the gene encoding fukutin-related protein (FKRP) on chromosome 19q13.3.
Identifier: DOID:0110299
Synonyms: autosomal recessive limb-girdle muscular dystrophy 9; LGMD2I; LGMDR9; limb-girdle muscular dystrophy due to FKRP deficiency; limb-girdle muscular dystrophy-dystroglycanopathy, FRKP-related; limb-girdle muscular dystrophy-dystroglycanopathy, type C5
Parent terms: is a autosomal recessive limb-girdle muscular dystrophy
Evidence codes: IAGP association of genotype and phenotype; IMP mutant phenotype; ISS sequence or structural similarity

Genes annotated directly (1):
- FKRP (fukutin related protein): IAGP from ClinVar; IAGP from OMIM; IAGP from ClinVar PMID:10838249; 32 more | treatment, IMP PMID:25048216
